Set: positive regulation of synapse assembly
Species: Homo sapiens
Database: Harmonizome dataset GO Biological Process Annotations 2023
Description: Any process that activates, maintains or increases the frequency, rate or extent of synapse assembly, the aggregation, arrangement and bonding together of a set of components to form a synapse. (Gene Ontology, GO_0051965)
Link: http://amigo.geneontology.org/amigo/term/GO_0051965
Set type: biological process
Association: gene-biological process associations from curated gene annotations
Measurement: association by literature curation

Genes (33):
SLITRK4, SEMA4D, PTPRD, NLGN1, WNT7A, SLITRK6, CLSTN3, DLG5, SLITRK3, NLGN2, SEMA4A, EPHB3, SLITRK5, SYNDIG1, BDNF, SRPX2, GRID2, GHRL, CLSTN2, CLSTN1, SLITRK2, VSTM5, NLGN3, EPHB1, AGRN,
IL1RAPL1, SLITRK1, EPHB2, NRXN1, CUX2, IL1RAP, LRRC4B, GPRASP3
